microRNA set: enzyme regulator activity (GO:0030234)
Species: Mus musculus
Database: miEAA, GO Annotations indirect mature

microRNAs (14):
mmu-miR-185-5p, mmu-miR-26a-5p, mmu-miR-340-5p, mmu-miR-3473a, mmu-miR-381-3p, mmu-miR-423-3p, mmu-miR-467f, mmu-miR-539-3p, mmu-miR-541-5p, mmu-miR-669m-3p, mmu-miR-704, mmu-miR-741-3p, mmu-miR-7b-5p, mmu-miR-882
